microRNA set: negative regulation of angiogenesis (GO:0016525)
Species: Mus musculus
Database: miEAA, GO Annotations mature

microRNAs (5):
- mmu-miR-214-3p
- mmu-miR-351-5p
- mmu-miR-10a-3p
- mmu-miR-15b-5p
- mmu-miR-21a-5p
